Disease: iminoglycinuria
Species: Rattus norvegicus
Database: Alliance of Genome Resources disease annotations
Description: A renal tubular transport disease characterized by impaired renal tube reabsorption of proline, hydroxyproline and glycine and elevated urine levels of the imino acids and glycine that has material basis in homozygous mutation in SLC36A2 on chromosome 5q33.1 combined with either heterozygous mutation in SLC6A20 gene on chromosome 3p21.31 or homozygous mutation in SLC6A19 on chromosome 5p15.33.
Identifier: DOID:0112265
Parent terms: is a digenic disease; is a renal tubular transport disease
Evidence codes: IEA electronic annotation

Associated genes (1):
- Slc36a2 (solute carrier family 36 member 2): implicated via orthology, IEA based on SLC36A2 (Hsa)
